# phenol-containing compound metabolic process

Organism: Sus scrofa
Source: Gene Ontology annotations
Aspect: biological process
Evidence codes: IEA electronic annotation

The chemical reactions and pathways involving a phenol, any compound containing one or more hydroxyl groups directly attached to an aromatic carbon ring.

Genes annotated directly (1):
- SULT1B1 (sulfotransferase family 1B member 1): involved in, IEA

Further genes annotated to more specific terms (41):
ASIP CITED1 COMT CPQ CRYM CTSK DAO DBH DCT DDC DIO1 DIO2 DIO3 DUOX1 DUOX2 EDNRA FAH GCH1 HTR1A INSM1 IYD MAOA MAOB MC1R OCA2
PNMT RNF180 SLC1A1 SLC26A7 SLC45A2 SLC5A5 TG TGFB2 TH TOMT TPH1 TPH2 TPO TRPC1 TYR TYRP1

Identifier: GO:0018958
Synonyms: carbolic acid metabolic process; carbolic acid metabolism; hydroxybenzene metabolic process; hydroxybenzene metabolism; phenol-containing compound metabolism
Parent terms: is a metabolic process
Child terms with annotated genes: melanin metabolic process (9); catechol-containing compound metabolic process (13); phenol-containing compound catabolic process (7); thyroid hormone metabolic process (14); serotonin metabolic process (7); phenol-containing compound biosynthetic process (19)
